Naive CD4+ T cell, Undefined
Homo sapiens, CellMarker 2.0

Cell Ontology: CL:0000895
Papers: A cellular census of human lungs identifies novel cell states in health and in asthma. Nature medicine 2019 (PMID 31209336)
Tissue: Undefined
Condition: normal

Marker genes (5):
- CCR7 (C-C motif chemokine receptor 7): experiment (PMID 31209336)
- IL-6ST: experiment (PMID 31209336)
- LEF1 (lymphoid enhancer binding factor 1): experiment (PMID 31209336)
- LRRN3 (leucine rich repeat neuronal 3): experiment (PMID 31209336)
- SELL (selectin L): experiment (PMID 31209336)
